U11/U12 di-snRNP
Homo sapiens, HGNC gene groups

The U11/U12 di-snRNP forms part of the minor spliceosome complex.   U11 and U12 snRNPs bind U12-type pre-mRNAs as a preformed di-snRNP complex, simultaneously recognizing the 5' splice site and branchpoint sequence. Thus, within the U12-type prespliceosome, U11/U12 components form a molecular bridge connecting both ends of the intron. References: PMID:23074130, PMID:15146077, PMID:28549066, PMID:26479860.

Identifier: HGNC group 1521
Parent terms: subgroup of Minor spliceosome
Child terms with annotated genes: Sm spliceosomal proteins (SNRP) (8); SF3b complex (7)

Members (12):
DHX15, PDCD7, RNPC3, RNU11, RNU12, SNRNP25, SNRNP35, SNRNP48, YBX1, ZCRB1, ZMAT5, ZRSR2

Further genes annotated to more specific terms (15):
- PHF5A (PHD finger protein 5A)
- SF3B1 (splicing factor 3b subunit 1)
- SF3B2 (splicing factor 3b subunit 2)
- SF3B3 (splicing factor 3b subunit 3)
- SF3B4 (splicing factor 3b subunit 4)
- SF3B5 (splicing factor 3b subunit 5)
- SF3B6 (splicing factor 3b subunit 6)
- SNRPB (small nuclear ribonucleoprotein polypeptides B and B1)
- SNRPD1 (small nuclear ribonucleoprotein D1 polypeptide)
- SNRPD2 (small nuclear ribonucleoprotein D2 polypeptide)
- SNRPD3 (small nuclear ribonucleoprotein D3 polypeptide)
- SNRPE (small nuclear ribonucleoprotein polypeptide E)
- SNRPF (small nuclear ribonucleoprotein polypeptide F)
- SNRPG (small nuclear ribonucleoprotein polypeptide G)
- SNRPN (small nuclear ribonucleoprotein polypeptide N)
